Disease: hypertrophic cardiomyopathy 14
Species: Rattus norvegicus
Database: Rat Genome Database disease ontology annotations
Description: A familial hypertrophic cardiomyopathy that has material basis in mutation in the MYH6 gene.
Identifier: DOID:0110320
Synonyms: cardiomyopathy familial hypertrophic 14; CMH14
Parent terms: is a familial hypertrophic cardiomyopathy
Evidence codes: ISO sequence orthology; ISS sequence or structural similarity

Genes annotated directly (3):
- Frzb (frizzled-related protein): ISO from ClinVar PMID:25741868
- Myh6 (myosin heavy chain 6): ISO from CTD; ISO from OMIM; ISO from ClinVar PMID:11815426; 1 more
- Ldb3 (LIM domain binding 3): ISO from ClinVar PMID:25741868
